Gene set: MP:0001938 delayed sexual maturation
Species: Mus musculus
Database: Enrichr library MGI Mammalian Phenotype 2017
Set type: genes associated with a phenotype

Genes (18):
Alk, Brdt, Cftr, Col1a1, Cpap, CSHL1, Fshr, Ghr, Kiss1r, Lhx3, Mthfr, Ncoa3, Nsmf, Nupr1, Rln1, Rpl29, Smpd3, Tac2
